Organism: Rattus norvegicus
Source: Gene Ontology annotations
Aspect: biological process
Evidence codes: ISO sequence orthology; ISS sequence or structural similarity

Genes annotated directly (1):
- Aqp9 (aquaporin 9): involved in, ISS; ISO

GO term: detoxification of arsenic-containing substance
Any process that reduces or removes the toxicity of compounds containing arsenic, including arsenates, arsenites, and arsenides. These include transport of such compounds away from sensitive areas and to compartments or complexes whose purpose is sequestration of arsenic or arsenic-containing compounds.
Identifier: GO:0071722
Synonyms: detoxification of arsenic
Parent terms: is a detoxification; part of response to arsenic-containing substance
